OMIM Gene-Disease Associations
Organism: Homo sapiens
Source: Harmonizome
Disease- or phenotype-causing gene mutations for heritable human diseases or phenotypes curated from biomedical publications

charcot-marie-tooth disease, type 4c: SH3TC2
  Charcot-Marie-Tooth disease, type 4C (CMT4C) is a demyelinating CMT peripheral sensorimotor polyneuropathy with early-onset scoliosis or kyphoscoliosis. (Orphanet Rare Disease Ontology, Orphanet_99949)
oculomotor apraxia, congenital, cogan-type: COMA
{blepharospasm, primary benign}: DRD5
?slowed nerve conduction velocity, ad: ARHGEF10
mitochondrial complex ii deficiency: SDHAF1
{autism susceptibility 14a}: DEL16P11.2
{hemolytic uremic syndrome, atypical, susceptibility to, 1}: CFH
retinal degeneration, late-onset, autosomal dominant: C1QTNF5
{malaria, cerebral, susceptibility to}: CD36, ICAM1, TNF
night blindness, congenital stationary (complete), 1c, autosomal recessive: TRPM1
porphyria, congenital erythropoietic: UROS
cerebral cavernous malformations-1: KRIT1
muscle strength quantitative trait locus 1: MUSTQTL1
leukemia, t-cell acute lymphoblastic: LMO1, NUP214
neuropathy, hereditary sensory, with spastic paraplegia: CCT5
mean platelet volume qtl6: MPVQTL6
{diabetes, type 1, susceptibility to}: ITPR3, PTPN22
ptosis, hereditary congenital 2: PTOS2
gaucher disease, type i, 23080: GBA1
{lupus nephritis, susceptibility to}: FCGR2A
deafness, autosomal recessive 4, with enlarged vestibular aqueduct: SLC26A4
{hdl response to hormone replacement, augmented}: ESR1
febrile seizures, familial, 1: FEB1
hyperinsulinemic hypoglycemia, familial, 2: KCNJ11
epilepsy, familial temporal lobe, 1: LGI1
{atopy, susceptibility to}: IL4R, MS4A2, PLA2G7, SELP
neuronopathy, distal hereditary motor, type vb: REEP1
[bilirubin, serum level of, qtl1]: UGT1A1
factor xiiia deficiency: F13A1
blue cone monochromacy: OPN1LW, OPN1MW
  An achromatopsia that is characterized by severely impaired color discrimination, low visual acuity, nystagmus, photophobia due to the absence of functional long wavelength-sensitive and medium wavelength-sensitive cones in the retina and has_material_basis_in recessive X-linked inheritance. (Human Disease Ontology, DOID_0050679)
